# Impaired Cognition

Organism: Homo sapiens
Source: Enrichr library GeDiPNet 2023
Set type: genes associated with a disease
Resource: http://gedipnet.bicnirrh.res.in/

Genes (322):
TSPEAR-AS1 EIF2B5 SEC61A1 SLC7A7 TSC2 SCN9A STAT1 GNAS LIPN DSG4 SDHB KCNQ2 CHRM3 SPR IRF2BPL PCNT ALG2 CYP2U1 FGF14 IRAK1 MYO1H HTRA1 RRM2B MARS2 SLC2A1
BNIP3L BBIP1 SLC30A9 COL5A2 COL4A1 MECP2 KCNT1 TTC8 GDF5 MTOR HIRA KRT83 NR4A2 CPAP ITGA7 PKIB LAMA2 BRAF PEX26 APTX BBS5 CHRNG SPART GM2A DDB2
LZTFL1 GJC2 POMGNT1 ATRIP PEX5 SLC18A2 PTEN MT-TH PLK4 GCDH POMT2 SPG11 TK2 FGFR3 SORL1 IKBKG ATG5 ITPR1 PEX2 GDNF AASS PFN1P1 ATR KATNB1 TP53RK
TWNK TGM1 XPC MT-TF ACTN1 TUBB2B FLNA NFIA BDNF ALOX12B CCDC78 SCN8A TRIM34 CACNA1G NOTCH3 PTPN22 DNAJC6 RBFOX1 B3GALNT2 MT-TS2 AKT1 PARP6 MT-TS1 ATXN1 NIPAL4
TTC21A PGM3 DOLK WDR73 RIN2 MTFMT LINC01814 NPC1 KCNMA1 TSFM RMRP SLC25A4 COL5A1 VPS37A NAGA CEP152 UBA1 STAT4 SULT2B1 BIN1 PEX3 ADGRV1 APP TSC1 OCRL
RBBP8 CEP120 SDHD RTN2 FKRP ALOXE3 C1R PEX1 PHOX2B MTRFR SDHAF1 GRIN2B RBM12 CFHR3 SDR9C7 WDR4 TMEM240 ALG13 LASP1 ERCC2 KCNQ3 SKIC3 PRKCG XRCC4 KRT86
PEX19 DSTYK TMEM132D GRID2 PPARGC1A ADD3 PICALM TRIM6-TRIM34 NKX6-2 ERCC3 CLCF1 FBN1 EPRS1 SPTBN2 ROBO3 PTCH1 BBS12 COASY BIVM-ERCC5 AP5Z1 MAOA PEX6 MYT1L PEX14 CLU
CTDP1 TAFA2 HCN1 GABRD GABRG2 CTSK CR1 USH2A CDH4 ERF KRIT1 GJB6 PLAA GJB2 CRLF1 MEOX1 SDCCAG8 NPHP1 MAG TSPEAR ERCC5 GMPPB PANK2 AUH PEX11B
ERCC4 MAGI3 TMCO1 POMT1 ST6GAL1 EDN3 CCM2 TBC1D8 MT-TP NECTIN2 ATM LAMP2 GDF6 STX1B GDF3 NUP107 PPM1N PSD3 SOST COL1A1 MT-ND5 DNAJC21 CTNS KRT81 TRAIP
MT-TK DHCR7 INSR NUP133 CLMP LAGE3 CDC45 FGD1 BBS10 DMD LINC01505 KRT16 METTL23 CADPS CACNA1C LTBP4 PEX10 ARL6IP6 ATP2B2 KRT6B SEC23B GLA LINC02389 FAS SMC1A
POMK CYP4F22 TP53 EIF4G3 FA2H KRT6A UBR5 LARGE1 ATP13A2 CFAP299 TSNARE1 KRT17 DCC SPP1 HARS1 FKTN SMC3 ADCY2 TTC19 PEX12 DGUOK SCN1A OSGEP GPC4 SCN1B
NAALADL2 MT-TQ IBA57 TPRKB ABCA5 PEX16 KCNMA1-AS1 HP1BP3 ADAMTSL4 ABCA12 MPDU1 ALG12 CENPE SLC25A15 ATP1A3 KLLN CFH CD36 MTO1 TGFBR2 C1QA PORCN SCN2A GNG2 OPA3
NAGS MT-TL1 EBF1 NSD1 KIF5A ALG9 MYH3 PEX13 CFHR1 POLG POLG2 PDCD10 COL3A1 GBE1 XPA SDHC PNKP SMYD3 SPAST SDHA PIK3CA C22orf39
